Organism: Mus musculus
Source: Gene Ontology annotations
Aspect: molecular function
Evidence codes: EXP inferred from experiment; IBA biological aspect of ancestor; IEA electronic annotation; ISO sequence orthology; ISS sequence or structural similarity

Genes annotated directly (2):
- Tap1 (transporter 1, ATP-binding cassette, sub-family B (MDR/TAP)): contributes to, ISO | enables, EXP PMID:12645939; EXP PMID:8342042; IEA; ISS; 2 more
- Tap2 (transporter 2, ATP-binding cassette, sub-family B (MDR/TAP)): contributes to, ISO | enables, IEA; ISS; ISO

GO term: ABC-type peptide antigen transporter activity
Catalysis of the reaction: peptide antigen(in) + ATP = peptide antigen(out) + ADP + phosphate.
Identifier: GO:0015433
Synonyms: ATP-dependent peptide antigen transmembrane transporter activity; major histocompatibility peptide transporter activity; peptide antigen-transporting ATPase activity
Parent terms: is a ABC-type peptide transporter activity
